Disease: focal segmental glomerulosclerosis 9
Species: Caenorhabditis elegans
Database: Alliance of Genome Resources disease annotations
Description: A focal segmental glomerulosclerosis that has material basis in an autosomal recessive mutation of the CRB2 gene on chromosome 9q33.3.
Identifier: DOID:0111134
Synonyms: FSGS9
Parent terms: is a autosomal recessive disease; is a focal segmental glomerulosclerosis
Evidence codes: IEA electronic annotation

Associated genes (1):
- crb-1 (uncharacterized protein): implicated via orthology, IEA based on CRB2 (Hsa)
